Organism: Homo sapiens
Source: Gene Ontology annotations
Aspect: biological process
Evidence codes: IEA electronic annotation; ISS sequence or structural similarity

Genes annotated directly (4):
- CRY1 (cryptochrome circadian regulator 1): involved in, ISS; IEA
- CRY2 (cryptochrome circadian regulator 2): involved in, ISS; IEA
- GCG (glucagon): involved in, ISS; IEA
- IL6 (interleukin 6): involved in, ISS

Genes annotated directly: involved in, IEA (35):
UQCRC1, CBL, LEP, PPARD, OXT, HDAC5, CREB1, GCLM, BLOC1S6, TNF, SOD2, KL, ITGB3, PRKAA1, BMP6, IL10, ALAD, COL4A2, BGLAP, FOS, OXCT1, CYBA, KDM6B, CFL1, UCP3,
PIK3CA, ANGPT2, BNIP1, HADH, CDK1, CAT, MMP2, RARRES2, GCLC, EDN1

Further genes annotated to more specific terms (27):
ABCG5, ABCG8, ADSL, AGT, ATP5F1A, CAPN3, FIS1, FN1, FNDC5, IL10RA, ITGA2, ITGA5, ITGB1, METRNL, MIR762, MSTN, MYOG, PERM1, POSTN, PPARGC1A, PRKN, RBP4, RYR2, SLC38A2, SLC7A5,
SRD5A1, TOMM20

GO term: response to activity
Any process that results in a change in state or activity of a cell or an organism (in terms of movement, secretion, enzyme production, gene expression, etc.) as a result of an activity stimulus.
Identifier: GO:0014823
Parent terms: is a response to stimulus
Child terms with annotated genes: response to muscle activity (28)
